MAP2K2 (mitogen-activated protein kinase kinase 2)
Homo sapiens, KEA3, mentha library

Content: binding partners from mentha

Interacting proteins (39):
- ACTL6A (actin like 6A)
- ARAF (A-Raf proto-oncogene, serine/threonine kinase)
- ART3 (ADP-ribosyltransferase 3 (inactive))
- BRAF (B-Raf proto-oncogene, serine/threonine kinase)
- CCNDBP1 (cyclin D1 binding protein 1)
- CD70 (CD70 molecule)
- COPS5 (COP9 signalosome subunit 5)
- DLD (dihydrolipoamide dehydrogenase)
- DLG1 (discs large MAGUK scaffold protein 1)
- HNRNPK (heterogeneous nuclear ribonucleoprotein K)
- HSCB (HscB mitochondrial iron-sulfur cluster cochaperone)
- HSPA8 (heat shock protein family A (Hsp70) member 8)
- IQGAP1 (IQ motif containing GTPase activating protein 1)
- KSR1 (kinase suppressor of ras 1)
- KSR2 (kinase suppressor of ras 2)
- LIG4 (DNA ligase 4)
- MAP2K1 (mitogen-activated protein kinase kinase 1)
- MAP2K2 (mitogen-activated protein kinase kinase 2)
- MAPK1 (mitogen-activated protein kinase 1)
- MAPK3 (mitogen-activated protein kinase 3)
- MAPK8 (mitogen-activated protein kinase 8)
- MCC (MCC regulator of Wnt signaling pathway)
- MEPCE (methylphosphate capping enzyme)
- MOS (MOS proto-oncogene, serine/threonine kinase)
- NFE2L2 (NFE2 like bZIP transcription factor 2)
- NOCT (nocturnin)
- PDLIM5 (PDZ and LIM domain 5)
- PEX14 (peroxisomal biogenesis factor 14)
- PKM (pyruvate kinase M1/2)
- RAF1 (Raf-1 proto-oncogene, serine/threonine kinase)
- RIPOR2 (RHO family interacting cell polarization regulator 2)
- RPE (ribulose-5-phosphate-3-epimerase)
- SERPINB2 (serpin family B member 2)
- SNW1 (SNW domain containing 1)
- TNF (tumor necrosis factor)
- TUBA4A (tubulin alpha 4a)
- WDR83 (WD repeat domain 83)
- YWHAB (tyrosine 3-monooxygenase/tryptophan 5-monooxygenase activation protein beta)
- ZNF207 (zinc finger protein 207)
